Gene group: Muscarinic acetylcholine receptors (MACHR)
Species: Drosophila melanogaster
Database: FlyBase gene groups
Identifier: FBgg0000187
Parent terms: subgroup of Amine receptors (AMR); subgroup of Acetylcholine receptors (ACHR)

Members (3):
- mAChR-A (muscarinic Acetylcholine Receptor, A-type)
- mAChR-B (muscarinic Acetylcholine Receptor, B-type)
- mAChR-C (muscarinic Acetylcholine Receptor, C-type)
